# lactosylceramide alpha-2,3-sialyltransferase activity

Organism: Bos taurus
Source: Gene Ontology annotations
Aspect: molecular function
Evidence codes: IBA biological aspect of ancestor; IEA electronic annotation; ISS sequence or structural similarity

Catalysis of the reaction: cytolipin-H + CMP-N-acetylneuraminate = alpha-N-acetylneuraminyl-2,3-beta-D-galactosyl-1,4-beta-D-glucosylceramide + CMP. Alpha-N-acetylneuraminyl-2,3-beta-D-galactosyl-1,4-beta-D-glucosylceramide is also known as GM3.

Genes annotated directly (1):
- ST3GAL5 (ST3 beta-galactoside alpha-2,3-sialyltransferase 5): enables, IEA; ISS; IBA

Identifier: GO:0047291
Parent terms: is a sialyltransferase activity
